Set: None of the above qualifications 6138 100
Species: Homo sapiens
Database: Enrichr library UK Biobank GWAS v1
Set type: genes mapped to variants associated with a trait
Resource: https://www.ukbiobank.ac.uk/tag/gwas/

Genes (118):
- ERBB3 (erb-b2 receptor tyrosine kinase 3)
- REEP3 (receptor accessory protein 3)
- CAMK1D (calcium/calmodulin dependent protein kinase ID)
- MARK4 (microtubule affinity regulating kinase 4)
- PRKD1 (protein kinase D1)
- GRK6 (G protein-coupled receptor kinase 6)
- SYPL2 (synaptophysin like 2)
- TNNI3K (TNNI3 interacting kinase)
- CYRIB (CYFIP related Rac1 interactor B)
- CACNA1I (calcium voltage-gated channel subunit alpha1 I)
- AMPD1 (adenosine monophosphate deaminase 1)
- KMT5A (lysine methyltransferase 5A)
- BARHL2 (BarH like homeobox 2)
- SLC24A4 (solute carrier family 24 member 4)
- ADGRB2 (adhesion G protein-coupled receptor B2)
- KLF9 (KLF transcription factor 9)
- IP6K2 (inositol hexakisphosphate kinase 2)
- CD4 (CD4 molecule)
- PRRC2A (proline rich coiled-coil 2A)
- TMEM120B (transmembrane protein 120B)
- TMEFF2 (transmembrane protein with EGF like and two follistatin like domains 2)
- ADD1 (adducin 1)
- EPB41L4B (erythrocyte membrane protein band 4.1 like 4B)
- TTLL11 (tubulin tyrosine ligase like 11)
- SHANK3 (SH3 and multiple ankyrin repeat domains 3)
- PLCL1 (phospholipase C like 1 (inactive))
- GPR75-ASB3 (GPR75-ASB3 readthrough)
- LHX8 (LIM homeobox 8)
- CAMTA1 (calmodulin binding transcription activator 1)
- ZNF266 (zinc finger protein 266)
- ZSWIM6 (zinc finger SWIM-type containing 6)
- OGA (O-GlcNAcase)
- PRIMA1 (proline rich membrane anchor 1)
- FOXO3 (forkhead box O3)
- PENK (proenkephalin)
- KCNH1 (potassium voltage-gated channel subfamily H member 1)
- NEGR1 (neuronal growth regulator 1)
- TMEM200C (transmembrane protein 200C)
- GBF1 (golgi brefeldin A resistant guanine nucleotide exchange factor 1)
- SPAG16 (sperm associated antigen 16)
- MBNL2 (muscleblind like splicing regulator 2)
- CADM2 (cell adhesion molecule 2)
- SPRY2 (sprouty RTK signaling antagonist 2)
- CELF4 (CUGBP Elav-like family member 4)
- WDR24 (WD repeat domain 24)
- ADGRB3 (adhesion G protein-coupled receptor B3)
- CADM3 (cell adhesion molecule 3)
- PPP2R2D (protein phosphatase 2 regulatory subunit Bdelta)
- CAMKMT (calmodulin-lysine N-methyltransferase)
- LRP1B (LDL receptor related protein 1B)
- RBFOX1 (RNA binding fox-1 homolog 1)
- EXOC4 (exocyst complex component 4)
- TMEM182 (transmembrane protein 182)
- MMS22L (MMS22 like, DNA repair protein)
- CENPC (centromere protein C)
- TEAD1 (TEA domain transcription factor 1)
- CDH9 (cadherin 9)
- PTPRF (protein tyrosine phosphatase receptor type F)
- NRBF2 (nuclear receptor binding factor 2)
- ATF7IP (activating transcription factor 7 interacting protein)
- ZMIZ2 (zinc finger MIZ-type containing 2)
- ELOVL7 (ELOVL fatty acid elongase 7)
- PHIP (PHIP subunit of CUL4-Ring ligase complex)
- LRRTM4 (leucine rich repeat transmembrane neuronal 4)
- METTL15 (methyltransferase 15, mitochondrial 12S rRNA N4-cytidine)
- MST1R (macrophage stimulating 1 receptor)
- CHST10 (carbohydrate sulfotransferase 10)
- DLGAP2 (DLG associated protein 2)
- BCL11A (BCL11 transcription factor A)
- MTMR2 (myotubularin related protein 2)
- PDIA6 (protein disulfide isomerase family A member 6)
- ATP6V0B (ATPase H+ transporting V0 subunit b)
- PLCL2 (phospholipase C like 2)
- AKIRIN2 (akirin 2)
- NFIB (nuclear factor I B)
- KCNH5 (potassium voltage-gated channel subfamily H member 5)
- NKAIN2 (sodium/potassium transporting ATPase interacting 2)
- BNIP3 (BCL2 interacting protein 3)
- ARID5B (AT-rich interaction domain 5B)
- DCC (DCC netrin 1 receptor)
- SPOCK1 (SPARC (osteonectin), cwcv and kazal like domains proteoglycan 1)
- CACNA1D (calcium voltage-gated channel subunit alpha1 D)
- RGS12 (regulator of G protein signaling 12)
- PFKFB4 (6-phosphofructo-2-kinase/fructose-2,6-biphosphatase 4)
- RBL2 (RB transcriptional corepressor like 2)
- KCNG2 (potassium voltage-gated channel modifier subfamily G member 2)
- LMCD1 (LIM and cysteine rich domains 1)
- GALNT17 (polypeptide N-acetylgalactosaminyltransferase 17)
- ARHGAP15 (Rho GTPase activating protein 15)
- ZNF608 (zinc finger protein 608)
- TBC1D22A (TBC1 domain family member 22A)
- KIAA1549L (KIAA1549 like)
- TLE3 (TLE family member 3, transcriptional corepressor)
- CALN1 (calneuron 1)
- RSPO3 (R-spondin 3)
- NAF1 (nuclear assembly factor 1 ribonucleoprotein)
- NR2F1 (nuclear receptor subfamily 2 group F member 1)
- CDK2AP1 (cyclin dependent kinase 2 associated protein 1)
- NUPR1 (nuclear protein 1, transcriptional regulator)
- H2BC9 (H2B clustered histone 9)
- FOXP1 (forkhead box P1)
- ABCA13 (ATP binding cassette subfamily A member 13)
- FNIP2 (folliculin interacting protein 2)
- PARD3 (par-3 family cell polarity regulator)
- PRR20A (proline rich 20A)
- JMJD1C (jumonji domain containing 1C)
- TNRC6A (trinucleotide repeat containing adaptor 6A)
- TET2 (tet methylcytosine dioxygenase 2)
- TSNARE1 (t-SNARE domain containing 1)
- ERBB4 (erb-b2 receptor tyrosine kinase 4)
- RHOA (ras homolog family member A)
- MED27 (mediator complex subunit 27)
- NRXN1 (neurexin 1)
- ELAVL2 (ELAV like RNA binding protein 2)
- KCNC2 (potassium voltage-gated channel subfamily C member 2)
- MEF2C (myocyte enhancer factor 2C)
- PCDH17 (protocadherin 17)
- FUT9 (fucosyltransferase 9)
